GO term: heart valve morphogenesis
Species: Bos taurus
Database: Gene Ontology annotations
Description: The process in which the structure of a heart valve is generated and organized.
Identifier: GO:0003179
Parent terms: is a anatomical structure morphogenesis; part of heart valve development
Child terms with annotated genes: aortic valve morphogenesis (20); atrioventricular valve morphogenesis (9); coronary sinus valve morphogenesis (1); pulmonary valve morphogenesis (12); sinoatrial valve morphogenesis (1); heart valve formation (7)
Aspect: biological process
Evidence codes: IEA electronic annotation; ISS sequence or structural similarity

Genes annotated directly (3):
- SCX (scleraxis bHLH transcription factor): involved in, ISS
- TBX20 (T-box transcription factor 20): involved in, IEA
- TGFB1 (transforming growth factor beta 1): involved in, IEA

Further genes annotated to more specific terms (26):
- RHOA (ras homolog family member A)
- SOX9 (SRY-box transcription factor 9)
- ADAMTS19 (ADAM metallopeptidase with thrombospondin type 1 motif 19)
- RB1 (RB transcriptional corepressor 1)
- GJA5 (gap junction protein alpha 5)
- GATA3 (GATA binding protein 3)
- SMAD2 (SMAD family member 2)
- JAG1 (jagged canonical Notch ligand 1)
- TIE1 (tyrosine kinase with immunoglobulin like and EGF like domains 1)
- BMPR2 (bone morphogenetic protein receptor type 2)
- ROBO2 (roundabout guidance receptor 2)
- DCHS1 (dachsous cadherin-related 1)
- MEF2C (myocyte enhancer factor 2C)
- GATA5 (GATA binding protein 5)
- EFNA1 (ephrin A1)
- NOTCH2 (notch receptor 2)
- BMP4 (bone morphogenetic protein 4)
- ELN (elastin)
- EMILIN1 (elastin microfibril interfacer 1)
- SLIT3 (slit guidance ligand 3)
- NOTCH1 (notch receptor 1)
- STRA6 (signaling receptor and transporter of retinol STRA6)
- HEYL (hes related family bHLH transcription factor with YRPW motif like)
- TWIST1 (twist family bHLH transcription factor 1)
- ADAMTS5 (ADAM metallopeptidase with thrombospondin type 1 motif 5)
- GATA4 (GATA binding protein 4)
